TG(18:1(11Z)/20:3(5Z,8Z,11Z)/22:6(4Z,7Z,10Z,13Z,16Z,19Z))
Homo sapiens, Harmonizome dataset HMDB Metabolites of Enzymes

Link: http://www.hmdb.ca/metabolites/HMDB49343
Set type: metabolite
Association: protein-metabolite associations by manual literature curation
Measurement: association by literature curation

Genes (34):
- LPL (lipoprotein lipase)
- CPT1A (carnitine palmitoyltransferase 1A)
- PNLIPRP2 (pancreatic lipase related protein 2 (gene/pseudogene))
- APOB (apolipoprotein B)
- MOGAT1 (monoacylglycerol O-acyltransferase 1)
- LIPF (lipase F, gastric type)
- CD36 (CD36 molecule (CD36 blood group))
- APOC3 (apolipoprotein C3)
- PLB1 (phospholipase B1)
- LIPE (lipase E, hormone sensitive type)
- MGLL (monoglyceride lipase)
- APOA5 (apolipoprotein A5)
- DGAT2 (diacylglycerol O-acyltransferase 2)
- MOGAT2 (monoacylglycerol O-acyltransferase 2)
- APOE (apolipoprotein E)
- LIPC (lipase C, hepatic type)
- DGAT1 (diacylglycerol O-acyltransferase 1)
- CETP (cholesteryl ester transfer protein)
- P4HB (prolyl 4-hydroxylase subunit beta)
- PNPLA3 (patatin like domain 3, 1-acylglycerol-3-phosphate O-acyltransferase)
- CPT1B (carnitine palmitoyltransferase 1B)
- MOGAT3 (monoacylglycerol O-acyltransferase 3)
- MTTP (microsomal triglyceride transfer protein)
- PNLIP (pancreatic lipase)
- APOA1 (apolipoprotein A1)
- LIPG (lipase G, endothelial type)
- CEL (carboxyl ester lipase)
- CES1 (carboxylesterase 1)
- PNLIPRP1 (pancreatic lipase related protein 1)
- SLC27A1 (solute carrier family 27 member 1)
- LIPA (lipase A, lysosomal acid type)
- CPT2 (carnitine palmitoyltransferase 2)
- APOA4 (apolipoprotein A4)
- PNPLA4 (patatin like domain 4, phospholipase and triacylglycerol lipase)
